Transcription factor: ZNF23 (zinc finger protein 23)
Species: Homo sapiens
Database: ChEA3 tissue library, circulatory
Content: genes co-expressed with the factor in samples of this tissue

Co-expressed genes (300):
SPAG16, QNG1, PTER, RP4-777O23.3, KIZ, SMIM20, FAS, DYNC2LI1, CFAP96, KRCC1, PPIL4, MBD4, URI1, TCEA1, ZNF217, SFT2D1, ZCWPW1, RP11-159D12.5, SHOC2, TMF1, THUMPD3, WASHC3, BCAS1, PPFIA1, ATP2B1,
CH17-5A7.1, FAM229B, ANKMY2, OFD1, CYB5D1, DNAH14, DYNC2H1, RP11-134F2.8, PDCD10, DNAH5, TMEM232, SYF2, ARMH1, FMO4, CDC40, IMMP1L, KRT18P59, ERICH1, FAM133B, TNFAIP6, KCTD18, ZNF461, MMP19, R3HCC1L, GCH1,
TMEM92, PNLIPRP1, FLACC1, ARL13B, BBS4, SUPT3H, SP140, LL22NC03-80A10.6, IQCH, ZNF502, YPEL5, SCFD1, FBXO8, UBLCP1, RPL13AP7, DNAJC1, AC245100.1, TVP23B, SEPTIN1, ZNF181, CYLC2, STXBP3, LPAL2, MRPL42P4, C9orf50,
RP11-275I14.2, LZTFL1, AZI2, ZNF277, STK33P1, ZNF304, AL138479.3, LIPC, TYW3, GCC2, DDX18, RP11-206L10.8, ARMC8P1, AB019441.29, PRKCI, CETN3, NBPF19, RPL38P3, CHUK, ZNF143, VTI1A, DYNLL1P6, RP11-290D2.5, ASIC4, HMGB1P22,
EEF1A1P39, OSBPL8, MTRES1, MIA2, CCT4P2, ISCA1, RP11-563H6.1, FAP, CTLA4, RP11-178C3.6, ATG3, CSPP1, CH17-472G23.2, GOPC, TXLNG, MAPK6, NPIPA3, RNMT, ZNF585A, CYP2F1, LRRIQ1, RP11-20O24.4, NPM1P42, RP11-761B3.1, CFAP52,
CDNF, COX7CP1, CD7, RFX4, MCMDC2, ZNF165, RP11-490K7.4, NPM1P17, RABGEF1, AL355480.3, TSPAN32, ARHGAP30, ZNF197, SEPTIN7P3, CYCSP46, RP11-447H19.4, RP11-318G8.1, SLTM, AF165138.7, RP11-666A8.11, ALK, SPTY2D1, ARL4AP1, SGMS1, RPL23AP1,
BEST2, FCER1A, FGF21, GYG2, COX4I1P2, CTC-559E9.6, SLC39A6, AK7, CTD-3141N22.1, PSTPIP1, PDCD5, RPL31P59, PIM1, CCDC77, RP11-104C4.6, PAX3, RPL21P40, S100A8, OTUD7A, RDH14, FRG1KP, AC096649.1, RP11-504P24.5, LNPK, ABCG5,
TSPYL2, RPL23AP8, PIP4P2, GZMM, NRBF2, USP9YP3, CD1C, RPS29P6, RP11-365O16.1, DARS1, RWDD1, ZBED11, HIGD1AP10, CYCSP55, SYAP1, CCL15, UGGT2, AL121657.4, FPR2, RP11-829H16.5, AC093106.4, AC005786.3, NIFK, LYLDT1, ENPP3,
RPL36AP40, RP11-764I5.1, RP4-539M6.18, ZAP70, RP11-478C6.4, IFT54, FAM209B, TPT1P7, CLECL1, ANGPT4, H2BW2, CXorf65, DSG3, MYO1G, RP11-108B14.4, XX-CR54.1, FAM204BP, RP11-43F13.1, AMZ2P2, TP53AIP1, ATP13A5, AC011816.1, ZNF101P2, RP11-193F5.4, ARSF,
RP11-310N16.1, RP4-612B18.1, RP11-425L10.1, NSRP1P1, RP11-34P1.4, RPL36AP6, RP11-537I16.2, RP11-451M19.2, AC208162.1, AC225828.1, AC254847.1, AC006445.7, PIWIL3, MORN3, TBCAP3, MRPL37P1, PABPC1P5, RP11-496H1.1, TRAJ26, TMEM210, HPCAL4, GOLGA5, FXYD7, MUC21, GALNTL5,
AC006445.6, IL27, RP11-74E24.2, RP11-216N21.1, RAD1P2, TRAJ53, HIF1AP1, AC254995.1, RP11-161H23.8, RP11-548H18.2, RPL21P23, AKR1C7P, SUMO1P1, ABCA1, AC015977.5, RP3-403A15.1, TRBV14, TRAV26-1, EIF1P4, MTIF2, HSPE1P18, FAM153A, RP11-640N20.1, DZIP3, RPL30P1,
ZNF274, CH17-262O2.2, AC087651.2, OR5K2, NPM1P2, KBTBD8, RPL36AP53, CARM1LP, UBE2L4, KB-1410C5.4, OFD1P13Y, AC010150.1, SLC9B1, AF277315.13, CCNT2P1, CTD-2623H2.7, RP11-511B7.1, RPL39P, BEST1, RP11-510M2.7, TPTE2P1, TNFRSF4, RP11-366L18.1, CRIP1P4, C5
